Organism: Mus musculus
Source: Enrichr library KOMP2 Mouse Phenotypes 2022
Set type: genes associated with a phenotype
Resource: https://www.mousephenotype.org/

Genes (101):
Abcb4 Ackr5 Acsl5 Aif1l Apbb1ip Bcl2l11 Bcl2l12 Bcl3 Bhmt Btbd16 Cacna2d2 Ccl17 Ccl25 Cd5 Cdk12 Cdkn1b Chst10 Col4a5 Cox6b1 Ctdspl2 Ctsa Cul5 Cybb Dhx40 Dock2
Dusp16 Lbp Eif2ak1 Epg5 Etfb Etv6 Fbn1 Fdx2 Fer Foxred1 Gigyf2 Glrb Gngt2 Gpld1 Hmox2 Hspbap1 Ilrun Irf4 Junb Kcnn4 Kiss1r Knop1 Lcmt1 Lyn Mapkbp1
Mettl23 Mettl25 Mettl5 Mgrn1 Mlh1 Mllt6 Mpig6b Mri1 Mtarc1 Nelfa Nemp1 Nfil3 Nhlh2 Notch3 Npy2r Id3 Panx2 Pdik1l Peli1 Phf20l1 Pld4 Plekha5 Ppbp Ppia Prdm13
Prkab1 Rab2a Rgs4 Rnaseh2a Rnf115 Rpusd2 Ryr1 Scarb1 Scn8a Sell Serpinb10 Shmt2 Sirpa Slc3a1 Socs2 Spo11 Spred1 Tmem138 Tmem51 Tnip1 Tnr Tox Trpc1 Vps33a Vps4a
Zcchc17

Set: Increased Spleen Weight (MP:0004952)
